ISLR2
Homo sapiens, miEAA, miRTarBase mature

microRNAs (19):
- hsa-miR-603
- hsa-miR-6880-5p
- hsa-miR-6802-5p
- hsa-miR-6865-5p
- hsa-miR-7847-3p
- hsa-miR-3689d
- hsa-miR-5692a
- hsa-miR-8485
- hsa-miR-6851-5p
- hsa-miR-6798-3p
- hsa-miR-4282
- hsa-miR-615-3p
- hsa-miR-3613-3p
- hsa-miR-3163
- hsa-miR-425-3p
- hsa-miR-4640-3p
- hsa-miR-6716-5p
- hsa-miR-6815-5p
- hsa-miR-3162-3p
